Gene list: integral component of presynaptic active zone membrane
Species: Homo sapiens
Database: Harmonizome dataset SynGO Synaptic Gene Annotations
Set type: biological term
Association: gene-biological terms associations from curated gene annotations
Measurement: association by literature curation

Genes (52):
- GRIN1 (glutamate ionotropic receptor NMDA type subunit 1)
- FZD3 (frizzled class receptor 3)
- NRXN3 (neurexin 3)
- GRM4 (glutamate metabotropic receptor 4)
- ATP2B2 (ATPase plasma membrane Ca2+ transporting 2)
- GRIA4 (glutamate ionotropic receptor AMPA type subunit 4)
- STX1B (syntaxin 1B)
- P2RY1 (purinergic receptor P2Y1)
- GABRA3 (gamma-aminobutyric acid type A receptor subunit alpha3)
- GRIA2 (glutamate ionotropic receptor AMPA type subunit 2)
- SCN8A (sodium voltage-gated channel alpha subunit 8)
- P2RX2 (purinergic receptor P2X 2)
- NECTIN1 (nectin cell adhesion molecule 1)
- GABBR1 (gamma-aminobutyric acid type B receptor subunit 1)
- CHRM2 (cholinergic receptor muscarinic 2)
- NRG1 (neuregulin 1)
- GRIN2D (glutamate ionotropic receptor NMDA type subunit 2D)
- STX1A (syntaxin 1A)
- P2RX1 (purinergic receptor P2X 1)
- ADRA2A (adrenoceptor alpha 2A)
- ATP2B4 (ATPase plasma membrane Ca2+ transporting 4)
- RYK (receptor like tyrosine kinase)
- SYT11 (synaptotagmin 11)
- GRIA1 (glutamate ionotropic receptor AMPA type subunit 1)
- LRFN3 (leucine rich repeat and fibronectin type III domain containing 3)
- KCNJ8 (potassium inwardly rectifying channel subfamily J member 8)
- CELSR3 (cadherin EGF LAG seven-pass G-type receptor 3)
- GABRB1 (gamma-aminobutyric acid type A receptor subunit beta1)
- P2RY4 (pyrimidinergic receptor P2Y4)
- P2RY2 (purinergic receptor P2Y2)
- ATP2B1 (ATPase plasma membrane Ca2+ transporting 1)
- KCNMA1 (potassium calcium-activated channel subfamily M alpha 1)
- LPAR2 (lysophosphatidic acid receptor 2)
- CDH10 (cadherin 10)
- HCN1 (hyperpolarization activated cyclic nucleotide gated potassium channel 1)
- GPM6A (glycoprotein M6A)
- NRXN1 (neurexin 1)
- CACNA1A (calcium voltage-gated channel subunit alpha1 A)
- CACNA1D (calcium voltage-gated channel subunit alpha1 D)
- GRIN3B (glutamate ionotropic receptor NMDA type subunit 3B)
- NRXN2 (neurexin 2)
- ITGA3 (integrin subunit alpha 3)
- GRIA3 (glutamate ionotropic receptor AMPA type subunit 3)
- GRM7 (glutamate metabotropic receptor 7)
- GABRA2 (gamma-aminobutyric acid type A receptor subunit alpha2)
- NPTN (neuroplastin)
- GABRB2 (gamma-aminobutyric acid type A receptor subunit beta2)
- CANX (calnexin)
- GRIN2B (glutamate ionotropic receptor NMDA type subunit 2B)
- TENM3 (teneurin transmembrane protein 3)
- CACNA1H (calcium voltage-gated channel subunit alpha1 H)
- GRM8 (glutamate metabotropic receptor 8)
